Organism: Homo sapiens
Source: miEAA, miRTarBase mature

microRNAs (5):
hsa-miR-181a-5p, hsa-miR-181b-5p, hsa-miR-181c-5p, hsa-miR-181d-5p, hsa-miR-374a-5p

microRNA set: ACYP1
